PMC7884824-table6.xlsx-Sheet1-Table S6 Detailed Information Of 44 Candidate MCXZ Targets In The Treatment Of DM And Their Topological Parameter Values DMPK
Homo sapiens, Enrichr library Rummagene kinases

Study: PMC7884824
Set type: gene sets mined from supplementary tables of open-access papers
Resource: https://rummagene.com/

Genes (52):
PRKCA HTR1A COMT DRD2 ADRB2 NQO1 PPARA GRIN2A GGTLC3 AHR GSTA3 AKT1 GPX1 AR GSTM1 ACTB GSTA5 GSTA2 SOD1 GSTM2 GRIN2B HSP90AA1 ESR1 TNF PIK3R1
MAPK1 GSTM4 PPARG GGT2P PRKACA GSTM3 GGTLC2 DRD1 MGST1 MMP9 HSP90AA4P HPGDS SLC6A4 GSTA1 CYP1B1 GGT3P SOD2 ALB TH GPX7 NCOA1 GGT1 GSTM5 GSTP1 GGTLC1
GSR PGR
